Transcription factor: ZNF213 (zinc finger protein 213)
Species: Homo sapiens
Database: ChEA3 tissue library, innate immunity
Content: genes co-expressed with the factor in samples of this tissue

Co-expressed genes (300):
MGRN1, CIC, PRR12, PHF12, POM121C, BRD4, ATN1, SRCAP, KCTD13, CNOT3, FAM193B, ATXN2, RP11-274B21.2, STRN4, RP11-291L22.9, CIZ1, FAM193A, CHERP, KMT2B, NUMBL, TAF6, ATXN2L, SETD1A, TBC1D10B, TSC2,
ARID1A, BICRA, MBD6, KMT2D, TCF7L2, RP11-384K6.6, EP400, DVL3, AHDC1, HCFC1, RNF44, TFAP2A, SIN3B, RAB11B, WIPF2, GSK3A, GTF2IP20, RAB40C, PTPN23, GATAD2B, DLGAP4, NBEAL1, SETD1B, FOXP4, MT-ND6,
CREBBP, PHF21A, TNRC18, POM121, RP11-206L10.2, TTLL3, GTF2IP13, SSBP3, FOSL1P1, NPIPB3, SCRIB, NTNG2, SNAPC4, FBXL19, PRR14, ERF, MEN1, FAM157A, CNTNAP4, MTATP6P1, ANKRD13B, CTIF, AC009065.1, MT-ND4, UBALD1,
RNF214, AGRN, CCNK, RP11-259G18.2, MARK4, RBM33, GTF2IP12, MZF1, BCORL1, HNRNPUL1, SSC5D, FBXO46, FAM222B, OR7E94P, SRRM1, ZBTB12, FOXO6, LENG8, EPB41L4A, SPEN, MTND6P4, CCNI, NPIPB5, RP11-231C14.4, U2AF2,
CMTM1, TRIM66, SF3A2, RERE, WIZ, PVRIG2P, OLIG2, MT-ND5, CSNK1D, SPDYE16, CTD-2369P2.12, GIT1, PRRC2A, MTND2P28, SAMD10, KDM4B, FBRSL1, SYNGAP1, ZNF384, MPZ, GDI1, SBF1, MT-ND2, BBS1, CRTC1,
ZFHX2, PRAF2, YJEFN3, MT-ND1, HHLA2, DUXAP9, STXBP1, SYN1, DDX39B, PIK3R2, LRRC37BP1, SF3B4, GS1-184P14.2, POGZ, SEMA3F, ARAP3, CRTC2, DDA1, ZBTB7A, AL589743.1, RP11-759F5.1, RGPD2, PRR3, GIGYF1, POLR2J3,
ZMIZ1, CICP16, TRIOBP, CABIN1, DCUN1D2, R3HDM2, CMIP, SPDYE5, MAP2K7, KLF3P1, NFIC, EHMT2, UBAP2L, MED12, HNRNPA1P68, SRRM2, NPIPB11, PLPPR2, ZNF444, TIAL1, IRS2, CHAMP1, EIF2AK1, RPL28, PROSER3,
CDH24, ZMIZ2, PDLIM7, SERTAD4BP, BCR, RUSF1, ISL2, KRTAP4-16, RFX2, FCF1P7, TAF10, SLX4, SMARCA4, MTA1, FAM229A, LA16C-431H6.6, SETD5, STX1B, MARF1, CC2D1A, SAMD4B, WDR90, ZNF865, PROSER1, PRKCSH,
TAF4, D2HGDH, RP11-395L14.13, RAVER1, CDK11B, EVI5L, PLPPR3, RFX1, TRIM33, PKD1, RPS26P6, SKI, RP11-619A10.1, LLNLR-304A6.2, MAPK8IP3, RTN4RL2, GPT2, MLLT1, FBRS, SP2, MORC2, KIAA0319L, UNK, ADGB, ZC3H4,
ZNF445, MBD1, MARK3, SPRED3, AGAP2, UBE2V1, ANKRD11, BMS1P1, SYVN1, NCOR2, TGFB1, WASH7P, FYB2, RP3-521E19.3, MTND6P9, SOX12, BCL9L, OR2D3, PCDHA4, PLXNA3, SFXN5, CPSF1, YBX1P8, GTPBP2, KIF21B,
SLC6A17, PPP1R9B, GATAD2A, RP11-1007J8.1, SLC35E2B, PABPC1L, RAI1, TRIB1, PI4KAP2, CICP14, FRY, CFAP58, RPL32P3, SF3A1, CHD7, GBF1, LRCH4, FAM219A, OTUD7B, SFSWAP, GSE1, KMT2E, ZNF609, AL365181.1, SMIM43,
ZNF8, PRKD2, PPAN-P2RY11, TLCD3B, PRRC2B, SRSF4, GPR75, HDAC7, NCDN, TNPO2, VSTM2L, NPIPA1, ARHGAP33, RP11-299H22.3, PTMAP1, AP3S2, THRA, IGF2BP1, GPATCH8, SLC9A1, ZNF229, DYNLRB1, SMARCC2, INTS3, CNOT12
